Set: regulation of blood vessel size
Species: Homo sapiens
Database: Harmonizome dataset GO Biological Process Annotations
Description: Any process that modulates the size of blood vessels. (Gene Ontology, GO_0050880)
Link: http://amigo.geneontology.org/amigo/term/GO:0050880
Set type: biological process
Association: gene-biological process associations from curated gene annotations
Measurement: association by literature curation

Genes (62):
ACTA2 ADRA1A ADRA1B ADRA1D ADRB1 ADRB2 ADRB3 AGT AGTR1 AGTR2 APOE ATG5 AVP BBS2 BDKRB2 CALCA CAV1 CFTR DRD1 DRD5 EDN1 EDN2 EDN3 EDNRA EDNRB
FOXC1 FOXC2 GCH1 GCLC GCLM GJA5 GPX1 HBB HTR1A HTR1B HTR1D HTR2A HTR2B HTR7 ITGA1 ITGB1BP1 KCNJ8 KEL KNG1 MANF MKKS NOS3 NPPA NPPB NPPC
NPR1 NTS P2RX1 P2RX4 PIK3C2A PLOD3 RAP1GDS1 SERPINF2 SLC6A4 SLC8A1 SOD2 TRPM4
